NAD+-protein-serine ADP-ribosyltransferase activity (GO:0140805)
Rattus norvegicus, miEAA, GO Annotations indirect mature

microRNAs (2):
- rno-miR-7a-5p
- rno-miR-7b
